Organism: Candida dubliniensis CD36
Source: Gene Ontology annotations
Aspect: biological process
Evidence codes: IEA electronic annotation

Genes annotated directly (1):
- CD36_28950: acts upstream of or within, IEA

GO term: riboflavin biosynthetic process
The chemical reactions and pathways resulting in the formation of riboflavin (vitamin B2), the precursor for the coenzymes flavin mononucleotide (FMN) and flavin adenine dinucleotide (FAD).
Identifier: GO:0009231
Synonyms: riboflavin anabolism; riboflavin biosynthesis; riboflavin formation; riboflavin synthesis; vitamin B2 biosynthesis; vitamin B2 biosynthetic process
Parent terms: is a riboflavin metabolic process; is a water-soluble vitamin biosynthetic process; is a flavin-containing compound biosynthetic process
